# ND1

Organism: Homo sapiens
Source: miEAA, miRTarBase mature

microRNAs (13):
hsa-let-7b-5p, hsa-miR-320a-3p, hsa-miR-320b, hsa-miR-455-3p, hsa-let-7c-5p, hsa-let-7e-5p, hsa-miR-652-3p, hsa-miR-744-5p, hsa-miR-320c, hsa-miR-877-5p, hsa-miR-1-3p, hsa-miR-760, hsa-let-7a-5p
